# mesodermal cell migration

Organism: Danio rerio
Source: Gene Ontology annotations
Aspect: biological process
Evidence codes: IEA electronic annotation; IGI genetic interaction; IMP mutant phenotype

The orderly movement of mesodermal cells from one site to another.

Genes annotated directly (8):
- aplnrb (apelin receptor b): acts upstream of or within, IMP PMID:17336906
- prkci (protein kinase C, iota): acts upstream of or within, IMP PMID:14576439
- s1pr3b (sphingosine-1-phosphate receptor 3b): involved in, IEA
- s1pr2 (sphingosine-1-phosphate receptor 2): acts upstream of or within, IGI with ZFIN:ZDB-GENO-070911-1, ZFIN:ZDB-MRPHLNO-070911-3 PMID:18701549 | involved in, IEA
- apln (apelin): acts upstream of or within, IMP PMID:17336905; IMP PMID:17336906
- pals1a (protein associated with LIN7 1, MAGUK p55 family member a): acts upstream of or within, IMP PMID:14576439
- s1pr1 (sphingosine-1-phosphate receptor 1): acts upstream of or within, IGI with ZFIN:ZDB-GENO-070911-1, ZFIN:ZDB-MRPHLNO-081222-1 PMID:18701549 | involved in, IEA
- wnt11f2 (wnt 11, family member 2): acts upstream of or within, IGI with ZFIN:ZDB-GENO-070911-1, ZFIN:ZDB-MRPHLNO-070911-3 PMID:18701549; IGI with ZFIN:ZDB-GENO-070911-1, ZFIN:ZDB-MRPHLNO-081222-1 PMID:18701549; IMP PMID:18701549

Further genes annotated to more specific terms (3):
apela epha3 efna5b

Identifier: GO:0008078
Synonyms: mesoderm cell migration
Parent terms: is a ameboidal-type cell migration
Child terms with annotated genes: mesoderm migration involved in gastrulation (3)
